GO term: DNA cytosine deamination
Species: Homo sapiens
Database: Gene Ontology annotations
Description: The removal of an amino group from a cytosine residue in DNA, forming a uracil residue.
Identifier: GO:0070383
Parent terms: is a DNA deamination
Aspect: biological process
Evidence codes: IBA biological aspect of ancestor; IDA direct assay

Genes annotated directly (5):
- APOBEC3D (apolipoprotein B mRNA editing enzyme catalytic subunit 3D): involved in, IDA PMID:21835787; IBA
- APOBEC3F (apolipoprotein B mRNA editing enzyme catalytic subunit 3F): involved in, IDA PMID:21835787; IBA
- APOBEC3G (apolipoprotein B mRNA editing enzyme catalytic subunit 3G): involved in, IDA PMID:16571802; IDA PMID:21835787; IBA
- APOBEC3H (apolipoprotein B mRNA editing enzyme catalytic subunit 3H): involved in, IDA PMID:16571802; IDA PMID:21835787; IBA
- CDADC1 (cytidine and dCMP deaminase domain containing 1): involved in, IDA PMID:26945630

Genes annotated directly: involved in, IBA (4):
AICDA, APOBEC3B, APOBEC3A, APOBEC3C
